amyotrophic lateral sclerosis type 10
Danio rerio, Alliance of Genome Resources disease annotations

An amyotrophic lateral sclerosis that has material basis in mutation in the TARDBP gene on chromosome 1.

Identifier: DOID:0060201
Synonyms: ALS10; amyotrophic lateral sclerosis 10; AMYOTROPHIC LATERAL SCLEROSIS 10 WITH OR WITHOUT FRONTOTEMPORAL DEMENTIA
Parent terms: is a amyotrophic lateral sclerosis
Evidence codes: IEA electronic annotation

Associated genes (4):
- atxn2 (ataxin 2): implicated via orthology, IEA based on ATXN2 (Hsa)
- sod1 (superoxide dismutase 1, soluble): implicated via orthology, IEA based on SOD1 (Hsa)
- tardbpb (TAR DNA binding protein b): implicated via orthology, IEA based on TARDBP (Hsa), TBPH (Dme), Tardbp (Mmu), tdp-1 (Cel)
- tardbpa (TAR DNA binding protein a): implicated via orthology, IEA based on TARDBP (Hsa), TBPH (Dme), Tardbp (Mmu), tdp-1 (Cel)
